Organism: Homo sapiens
Source: Harmonizome
Statements describing functions of genes distilled from biomedical publications

DPYSL2, GSK3B, RET (diseaseaffected)
BCL2L11, IER3, MCL1, PML, SP1, TP53 (iex1)
KIF1B, KIFBP (kif1balpha)
IRS1, PMEPA1 (tmepai)
CLCNKB, SLC12A3 (arg904gln)
AGT, ATP5F1B, ATP5PF, PECAM1 (cf6)
BRCA1, FANCD2 (acetaldehydedna)
CCND1, CDKN2A, ERBB2 (cxpa)
CLDN2, PRKX, RBBP7, RPS6KA2, RPS6KA6, TTBK2 (rsk4)
CAMP, DEFB1 (mirabilis)
CDH1, HIF1A (hiflalpha)
CCL20, CCR6 (ccr6in)
FAS, TRIP6 (tyr55)
AFF1, EPHA7, MLLT3 (all1af4)
F10, F5, F8, F8A1, F9 (fviiia)
MLF2, RPL39 (mlf2; myeloid leukemia factor 2.  (NCBI Entrez Gene Database, 8079))
CCL22, CCR4 (ccl22ccr4)
ADAMTS13, BMP1, C1R, PCOLCE (cub2)
GCDH, SUGCT (glutarylcoa)
TNFRSF10B, TNFRSF10C (tryptopholinduced)
RASSF1, TFPI2 (pegfpc1tfpi2)
ADRB1, PTGS2 (beta1arinduced)
PLAAT2, LRAT, PLAAT3 (hraslike)
EN2, HOXA1 (cpea)
BRAF, EGFR, NRAS, PTGS2 (histogenetic)
BAP1, PBRM1 (pbrm1mutant)
BCAP31, CREB1, E2F3, ERN1, ESR1, ESR2 (errelated)
ASF1A, CABIN1, CGN, HIRA, TJP1, UBN1 (ubn1; ubinuclein 1.  (NCBI Entrez Gene Database, 29855))
CDKN2A, CDKN2B, CDKN2B-AS1, RGS19 (ink4b)
F13A1, GOLGA2, TGOLN2 (gm130positive)

Collection: GeneRIF Biological Term Annotations
